negative regulation of secretion
Homo sapiens, Harmonizome dataset GO Biological Process Annotations 2015

Any process that stops, prevents, or reduces the frequency, rate or extent of the controlled release of a substance from a cell or a tissue. (Gene Ontology, GO_0051048)

Link: http://amigo.geneontology.org/amigo/term/GO:0051048
Set type: biological process

Genes (161):
F2R FOXP3 HMOX1 OXTR GHRL DRD2 STXBP6 PFKL SNCA UCN2 CRY1 PIM3 RGCC NLRP3 CRH ADIPOQ ADRA2B PLA2R1 RAP1B ABR FFAR4 IRS1 CD300A SRGN ADRA2C
PPP3CA IL1RAPL1 AVPR2 LGR4 ADA INS RABGEF1 NLRP12 RAB11FIP1 NMB SPINK13 IL1RN EDN1 HRH3 AGTR2 IL1B PTPN11 IL36RN GRM7 FKBP1B FOXF1 SPX COMT CIDEA TRIM9
INHBB ERP29 INHBA REST APOA2 RAB11FIP5 SIRT4 CSN2 MIDN RHBDF2 IL33 OSM CARTPT IL11 ACVR1C FAM3D NRG1 SFRP1 LEP ERBB3 RHBDF1 HADH ADORA1 PTGER4 TNF
CD34 SYT11 IL10 ANXA1 LIF DRD3 WNK4 NOTCH1 HMGCR UCN F2RL1 ADRA2A SYT4 KCNJ11 TNFRSF21 PDE8B ANXA4 DPH3 HTR1B ANGPT1 C1QTNF3 APOA1 CNR1 GCK PRKN
OXT STXBP5L CD74 HTR6 STXBP3 NPVF EGF CYP4F2 IL6 UTS2R BCR VAMP3 SSC5D LILRB1 C5 NF1 PSMD9 RAP1A VPS4B RSAD2 P2RY1 SREBF1 UCP2 INHA UTS2
SERGEF CRHR1 FGF23 BRAF DRD4 MAOB LRRC32 NDUFAF2 VAMP8 TNFRSF9 GHSR IFNA2 NPY2R TNFSF4 SYTL4 TACR2 GAS6 NR1H3 TNFRSF4 CCR2 NPFF SLC30A1 RAB11FIP3 OPRM1 P2RY12
CHGA TRH BMP8A BANK1 CRHBP TRIM27 RAB33B TFF2 BTN2A2 NPY5R C5AR2
